SEPTIN11 (Homo sapiens): relations recorded in curated interaction databases

SEPTIN11 interacts with ACAP3 (BioGRID) [PMID 33961781]; ACTC1 (BioGRID) [PMID 30890647]; ANLN (BioGRID) [PMID 31586073]; AP1M1 (BioGRID) [PMID 35831314]; ARF6 (BioGRID) [PMID 34079125]; ARMC5 (BioGRID) [PMID 35687106]; BAP1 (BioGRID) [PMID 35446349]; CCNF (BioGRID) [PMID 36114006]; CDC42 (BioGRID) [PMID 31871319]; CDC42EP4 (IntAct/BioGRID) [PMID 26186194, 28514442, 33961781]; CDK5 (IntAct/BioGRID) [PMID 27173435]; CDK9 (BioGRID) [PMID 26209609]; CEP63 (IntAct) [PMID 35709258]; CEP72 (BioGRID) [PMID 33961781]; CFTR (IntAct/BioGRID) [PMID 17110338, 31324722, 36012204]; CHORDC1 (IntAct/BioGRID) [PMID 27173435]; COPB2 (BioGRID) [PMID 35271311]; CPVL (BioGRID) [PMID 35271311]; CSNK1A1 (BioGRID) [PMID 27684187]; DCAF15 (BioGRID) [PMID 31452512]; DIS3 (IntAct/BioGRID) [PMID 27173435]; DNAJC3 (BioGRID) [PMID 35831314]; DYRK1A (BioGRID) [PMID 30979931]; ELAVL1 (BioGRID) [PMID 19322201]; EP300 (BioGRID) [PMID 30110629].
SEPTIN11 interacts with ESR1 (IntAct/BioGRID) [PMID 31527615]; ESR2 (BioGRID) [PMID 29509190]; FERMT2 (BioGRID) [PMID 22939629]; FGFR1 (IntAct/BioGRID) [PMID 35384245]; FGFR4 (IntAct/BioGRID) [PMID 35384245]; FOXA1 (BioGRID) [PMID 27926873]; FSCN1 (BioGRID) [PMID 22939629]; GBF1 (BioGRID) [PMID 31519766]; HARS2 (BioGRID) [PMID 33961781]; HNRNPL (BioGRID) [PMID 28611215]; HNRNPR (BioGRID) [PMID 35831314]; HRAS (BioGRID) [PMID 30442766]; HSPA1A (BioGRID) [PMID 32687490]; HSPA1B (BioGRID) [PMID 32687490]; HSPA7 (BioGRID) [PMID 32687490]; KCNK3 (IntAct) [PMID 36012204]; KRAS (BioGRID) [PMID 30442766]; LRCH3 (BioGRID) [PMID 29467281]; LRRK2 (IntAct) [PMID 31046837]; MAD2L1BP (BioGRID) [PMID 22939629]; MAP1LC3B (BioGRID) [PMID 33545068]; MAPT (IntAct) [PMID 32812023, 35063084]; MORN4 (IntAct/BioGRID) [PMID 32296183]; MPST (BioGRID) [PMID 22939629]; MRPL12 (IntAct/BioGRID) [PMID 28514442, 33961781].
SEPTIN11 interacts with NABP2 (BioGRID) [PMID 22939629]; NBR1 (BioGRID) [PMID 33545068]; NDUFS6 (BioGRID) [PMID 22939629]; NHERF2 (BioGRID) [PMID 22939629]; NPM3 (HPRD) [PMID 15485874]; NRAS (BioGRID) [PMID 30442766]; OGT (BioGRID) [PMID 32994395]; OXCT1 (BioGRID) [PMID 22939629]; PEDS1 (BioGRID) [PMID 22939629]; PRCC (IntAct/BioGRID) [PMID 27173435]; PRKN (BioGRID) [PMID 35256949, 35509820, 35987950]; PRNP (BioGRID) [PMID 36543142]; RB1 (BioGRID) [PMID 35831314]; RGS3 (BioGRID) [PMID 33961781]; RHOB (BioGRID) [PMID 31871319, 34079125]; RHOF (BioGRID) [PMID 31871319]; RPL27 (IntAct/BioGRID) [PMID 30021884]; RRP1B (IntAct) [PMID 20926688]; SCYL2 (IntAct/BioGRID) [PMID 27173435]; SEC22B (BioGRID) [PMID 22939629]; SEC23IP (BioGRID) [PMID 22863883]; SEPTIN1 (IntAct/BioGRID) [PMID 26186194, 28514442, 32296183, 33961781]; SEPTIN10 (IntAct/BioGRID) [PMID 28514442, 33961781, 34079125, 35271311]; SEPTIN12 (IntAct/BioGRID) [PMID 26186194, 28514442, 33961781]; SEPTIN14 (BioGRID) [PMID 33961781].
SEPTIN11 interacts with SEPTIN2 (IntAct/BioGRID/HPRD) [PMID 15485874, 17353931, 22863883, 26344197, 28514442, 33961781 and 2 more]; SEPTIN3 (IntAct/BioGRID) [PMID 26186194, 28514442, 33961781, 35271311]; SEPTIN4 (BioGRID) [PMID 26344197, 33961781]; SEPTIN5 (IntAct/DIP/BioGRID) [PMID 16767699, 18330356, 22939629, 26344197, 32296183, 33961781 and 1 more]; SEPTIN6 (IntAct/BioGRID) [PMID 26186194, 28514442, 33961781, 35271311]; SEPTIN7 (IntAct/BioGRID/HPRD) [PMID 15485874, 22939629, 26344197, 27173435, 28514442, 30021884 and 3 more]; SEPTIN8 (BioGRID/HPRD) [PMID 15485874, 26344197, 33961781, 35271311, 35831314]; SEPTIN9 (IntAct/BioGRID) [PMID 19145258, 22939629, 26344197, 30975701, 33961781, 34079125 and 2 more]; SF1 (BioGRID) [PMID 22939629]; SH3GLB1 (IntAct/BioGRID) [PMID 27173435]; SH3KBP1 (BioGRID) [PMID 19531213]; SIN3A (BioGRID) [PMID 22939629]; SMARCA2 (BioGRID) [PMID 22939629]; SNCA (BioGRID) [PMID 36634849]; SNX27 (BioGRID) [PMID 34315543]; STAU1 (BioGRID) [PMID 36232890]; STIM1 (BioGRID) [PMID 22939629]; SUCLG1 (BioGRID) [PMID 22939629]; TCOF1 (BioGRID) [PMID 22939629]; TIPARP (BioGRID) [PMID 35439318]; TMEM177 (BioGRID) [PMID 22939629]; TMEM9 (BioGRID) [PMID 22939629]; TOMM40 (BioGRID) [PMID 22939629]; TRAF6 (IntAct) [PMID 17353931]; TRIM67 (BioGRID) [PMID 36215168].
SEPTIN11 interacts with TST (BioGRID) [PMID 22939629]; UFD1 (BioGRID) [PMID 35831314]; VBP1 (BioGRID) [PMID 35831314]; VCAM1 (IntAct/BioGRID) [PMID 19738201]; VDAC2 (BioGRID) [PMID 22939629, 31536960]; VIRMA (BioGRID) [PMID 29507755]; WDFY1 (BioGRID) [PMID 35271311]; XRCC1 (BioGRID) [PMID 22939629]; ZRANB1 (BioGRID) [PMID 35944360].
SEPTIN11 is in a complex with SEPTIN2 (CORUM) [PMID 15485874]; SEPTIN7 (CORUM) [PMID 15485874]; SEPTIN8 (CORUM) [PMID 15485874]; SEPTIN9 (CORUM) [PMID 15485874].